phospholipase C-activating dopamine receptor signaling pathway
Macaca mulatta, Gene Ontology annotations

A phospholipase C-activating receptor G protein-coupled receptor signaling pathway initiated by dopamine binding to its receptor on the surface of a target cell, and ending with the regulation of a downstream cellular process, e.g. transcription.

Identifier: GO:0060158
Parent terms: is a phospholipase C-activating G protein-coupled receptor signaling pathway; is a G protein-coupled dopamine receptor signaling pathway
Aspect: biological process
Evidence codes: IBA biological aspect of ancestor; IEA electronic annotation

Genes annotated directly (6):
- DRD1 (dopamine receptor D1): involved in, IEA
- DRD4 (dopamine receptor D4): involved in, IEA
- DRD5 (dopamine receptor D5): involved in, IEA
- GNA11 (G protein subunit alpha 11): involved in, IBA
- GNA14 (G protein subunit alpha 14): involved in, IBA
- GNA15 (G protein subunit alpha 15): involved in, IBA
